ERF3 (AT1G50640)
Arabidopsis thaliana, AGRIS AtRegNet

Confirmed direct targets, PMID 25533953 (3):
- IRX6 (COBRA-like extracellular glycosyl-phosphatidyl inositol-anchored protein family)
- IRX9 (Nucleotide-diphospho-sugar transferases superfamily protein)
- GXM3 (glucuronoxylan 4-O-methyltransferase-like protein (DUF579))
